GO term: protein insertion into ER membrane by stop-transfer membrane-anchor sequence
Species: Mus musculus
Database: Gene Ontology annotations
Description: A process of protein insertion into the endoplasmic reticulum (ER) membrane in which stop-transfer membrane-anchor sequences become an ER membrane spanning helix.
Identifier: GO:0045050
Synonyms: protein insertion into endoplasmic reticulum membrane by stop-transfer membrane-anchor sequence; protein insertion into ER membrane, stop-transfer membrane-anchor sequence mediated; protein-endoplasmic reticulum insertion by stop-transfer membrane-anchor sequence; protein-ER insertion by stop-transfer membrane-anchor sequence; stop-transfer membrane-anchor sequence mediated protein insertion into ER membrane
Parent terms: is a protein insertion into ER membrane
Aspect: biological process
Evidence codes: IBA biological aspect of ancestor; IEA electronic annotation; ISO sequence orthology; ISS sequence or structural similarity

Genes annotated directly (4):
- Emc9 (ER membrane protein complex subunit 9): involved in, ISS; IBA; IEA; ISO
- Emc10 (ER membrane protein complex subunit 10): involved in, ISS; IBA; ISO
- Emc8 (ER membrane protein complex subunit 8): involved in, ISS; IBA; ISO
- Emc1 (ER membrane protein complex subunit 1): involved in, ISS; IBA; IEA; ISO

Genes annotated directly: involved in, ISS; IEA; ISO (7):
Emc2, Emc3, Emc4, Emc6, Emc7, Mmgt1, Wnk1
